arteriosclerosis
Homo sapiens, Harmonizome dataset GWASdb SNP-Disease Associations

An artery disease that is characterized by a thickening and hardening of arterial walls in the arteries. (Human Disease Ontology, DOID_2349)

Link: http://jjwanglab.org/gwasdb/gwasdb2/gwasdb2/go_trait/DOID:2349
Set type: disease
Association: gene-disease associations by manual GWAS curation
Measurement: genetic association by data aggregation from genome-wide association and other genetic association studies

Genes (823):
GCKR, LDLR, CELSR2, LPA, APOC1, APOB, TBL2, ZPR1, DOCK7, SUGP1, HMGCR, ABCG8, CETP, ABCA1, MYRF, HPR, PCSK9, FADS1, GTF2H1, LOC157273, MTHFR, GALNT2, DSCAML1, CASR, LPL,
F5, HNF4A, SLC22A1, HLA-DRA, TOMM40, AFF1, LDAH, HPS5, BUD13, TOP1, HNF1A, CERT1, FUT2, DNAH11, GPAM, ZNF101, BAZ1B, NPC1L1, ST3GAL4, TTC39B, RAB3GAP1, GMIP, MTARC1, NCAN, AKR1C4,
HFE, DOK7, JMJD1C, ANKRD31, ABCB11, PBX4, MACO1, SIK3, MYH7B, SPTY2D1, NFATC3, ABCG5, FRMD5, CAPN3, LIPC, PINX1, PCIF1, ANKDD1B, MLXIPL, CTCF, MADD, FRK, FADS2, CHLSN, INSR,
APOE, HERPUD1, PRMT7, VLDLR, APOA5, PLEC, UGT1A10, TYW1B, NECTIN2, CPS1, FAM117B, PHC1, CSNK1G3, RAF1, PEPD, OR4X1, ASAP3, MARCHF8, ZNF664, SNX17, EFCAB13, PPARA, PHLDB1, SPATA31H1, NUP93,
CBS, PTPRJ, CMTM6, MET, EVI5, PDXDC1, TRPS1, PLA2G15, NAT8, PLA2G6, FTO, XKR6, PXK, TOM1, SYT17, LDHA, PTPRD, PAMR1, JAKMIP1, PLG, SPARC, RBMS3, GLIS3, TSHZ2, ELOVL2,
ATP13A5, CSTA, SAA1, TEK, ZFPM2, SPMIP4, DOCK6, GRIK2, MUC22, ALDH2, SETBP1, BCL7B, HRH4, LOC643542, VPS35L, RAB3IL1, CSMD1, GNG4, USP24, RNF150, KIF26B, ITGA4, MAGI1, TLE2, LIMCH1,
ASH2L, TLE1, FLJ46010, MAP7, SLC12A8, LDHC, COL8A1, RYR3, ZHX2, IRF8, BMAL1, DTWD2, TMEM131L, PRR11, ANOS1, F7, LRRC3B, F13A1, FAM135B, RSPO3, PKHD1, ZNF257, LOC338667, DAW1, GTF2F2,
TSPAN13, ADRA1A, ST3GAL1, NAV2, PDE10A, TMEM132D, RBFOX3, SCGN, MACROD2, CDKN2B-AS1, CD2AP, FRMD4A, ABCG2, LVRN, ANO3, GRIK4, CCDC6, CPLX2, CYP2U1, SGCZ, QSOX1, BAALC, LTBP1, CTNNA2, COL27A1,
NYNRIN, SLIT3, FRMPD1, MKLN1, SLIT2, MGAT4C, DPP10, STK10, HCG27, RGS7, PRKN, MEGF11, MICB, GCK, TMOD1, PDE3A, SCN3B, GRM1, CPO, CCP110, ANKS1A, PRKCA, ACOXL, ZNF626, CENPC,
RNF144B, TPCN2, SCUBE1, LPP, ZNF618, DIP2C, TRDN, PTN, CCDC141, CAD, FBLN5, NPAS3, MARCO, ADAM23, GCSAML, AIRE, MYOM1, FLVCR1, FOXN3, LHPP, AVEN, WDFY4, MIR100HG, GATAD2A, OR51E1,
N4BP2, IGF2R, TFPT, OPN5, ACVRL1, VIT, ANO7, LAMA1, HS3ST4, NOX4, PALM2AKAP2, POU2F3, TEKT5, LARGE1, IQCN, SAMD12, FAM163A, POMC, PACRG, NCALD, LMBR1, MTSS1, NKAIN2, FAM120A2P, CDHR1,
DLGAP2, DMXL2, CTDSPL, DAXX, USP15, ATP2B2, RPA3, TAPBP, SV2C, SEMA7A, RPS18, LGI2, NBEA, DDX6, SMR3A, ASTN2, IGFBP4, SOBP, RTN4, ACR, PLEKHA7, CDON, LINC03122, DNAH2, TTC28,
C8orf34, OPCML, FRMD6, PAX5, SAV1, KCNK13, HHAT, CCDC47, HMGXB4, TRIM61, DLGAP1, POLR2A, SEMA5A, NOTCH4, SPNS2, MLIP, POU6F2, SPSB1, CLCNKA, PFKP, CADM1, SRGAP3, PLXDC2, C7, OXTR,
EI24, SGMS2, SYBU, ALDH7A1, KCNIP4, PHF21B, C3, IRAG2, RORA, ENPEP, SERPINC1, TTC9, CARMN, TMPRSS15, CCSER1, NTM, RUNX1, PRPF31, CHODL, ZDHHC19, CHKA, ETFA, ZRANB3, CACNA2D1, GCNT2,
SEC24D, HAO1, R3HDM1, FAM107B, CDS1, LYRM4, ADAM29, MYO7A, CADPS2, TMC5, PCDH15, PLEKHG1, LRIG1, PLXNC1, FAM3B, UBTD2, FBXL17, KIAA1217, CPNE4, ZBTB37, ASPA, HDAC4, ADGRL2, LRP2, CDH11,
WWOX, HIVEP1, KIF1B, IGSF21, IFITM10, KLF6, EPHA3, GALNT15, KLF12, INTS9, MYH14, IL1RAPL2, GRID2, AGMO, TP63, PDE8B, EED, MAP3K4, ATL1, MIX23, ACSS1, FMNL2, STPG2, ERCC6L2, GUCY1A2,
IQCJ, LCP1, EHMT1, NCR3LG1, PCYT1A, WARS2, SUSD6, PDE4D, NUP35, RNF10, SHROOM2, CA10, RHBDD2, CYP24A1, KCNQ5, GATC, APOH, DFFB, TAOK3, PKNOX2, BFSP1, TSPYL1, FSD1L, SH3BP4, SYTL3,
CABLES1, SYNE1, FBXO32, BRCA2, ARHGAP28, ATF2, LARS2, KCNQ1, PHEX, KLHL29, RBMS1, ST8SIA6, MDGA2, NIN, CNTN3, NRG3, CHRDL1, FAM162A, MYL2, DGKD, FANCA, CARS1, ADGRD1, LEPR, MTR,
CD300E, CST7, TMEM86B, TRDMT1, CUBN, PARP9, KPNA1, TIAM2, PRDX1, DNAJC13, SLCO1B1, ARID1B, ANXA9, EHBP1, FGF21, MTMR3, SLC17A3, GTPBP10, CLMN, PSKH1, WDR5B, OR9G1, GPN1, IFT172, COL11A2,
CTNNA3, ZNF512, DPEP2, SLC17A4, NOX3, RGS17, LOC339975, ASB18, TPD52, EPB41L2, AR, CR1L, AGPAT4, EZR, GTF3C2, TULP4, ABI2, CCL28, ZDHHC14, DNAJC5B, PTGR1, RBFOX1, S1PR2, WDR81, BNC2,
VEPH1, GRM8, IGSF5, LINC02915, ICA1, AP3B2, CNTN6, GFI1B, MEAF6, NEGR1, PROCR, PRDM16, CADPS, TTC7A, SLCO5A1, MYO5A, SOX5, MAST4, FADS3, CRPPA, MIR22HG, FAM222B, PDGFC, NRG1, GTF2E2,
CD109, RNF213, NALF1, DNM2, PCSK2, C11orf40, SHLD1, HIGD1C, ADGRB3, SLC44A3, COMMD10, ANKRD6, PRTFDC1, CNTN1, APOC1P1, SERPINF2, TCF7L2, DNAH5, SHB, PYGB, RGS14, DAP, MYH15, RNF157, ATG4C,
SLC28A3, PCGF3, KIF13B, AAK1, COBLL1, FNDC4, CNTNAP5, TUBA3C, PRPF6, TMEM258, PRIM2, CDC42BPA, SORCS1, CD82, ISM1, NUP98, GLIS1, EYS, RELN, PRKCE, SLC4A1AP, ZNF213, CCDC178, USP47, SYT6,
SLCO3A1, ARL15, HOTTIP, ABCB5, IQCK, EIF3L, NAB1, TGIF1, ANTXR1, ATXN1, PPM1G, BABAM2, GRM3, EIF2B4, CSGALNACT2, ZNF513, TRIM6, KIF16B, DCPS, NRBP1, MARCHF1, PLXNA4, GRIA4, FBXL7, LINC00305,
MTAP, GPRC5B, EPHA6, DPYD, CR1, ENOX1, IGF1, TTC27, FDFT1, KIAA0319, PHLDB2, COL13A1, RALA, LRRIQ3, FTCD, USP13, MCF2L2, UTP20, ZBBX, OFCC1, PLXND1, RASSF6, KAT2B, LAMB1, ZBTB16,
PRP4K, SLC26A9, ELOVL5, RPH3AL, FKBP7, PAIP2B, MICA, INTS3, L3MBTL4, SETD5, GUCY2D, IL4I1, LRRC49, GPR180, FEN1, NUTF2, ANKS1B, SMOC2, SLC9A9, RIMS1, IRF6, RASGEF1A, ST3GAL3, FHIT, LINC00320,
MTMR2, LUZP2, NELL1, ATP8B1, NRDE2, KDM4B, NYAP2, SLC38A4, KHDC1L, ST6GALNAC3, CACNA2D3, C19orf38, CLNK, KCNH5, SHPK, PROC, CD44, ST8SIA1, CDH4, ROBO2, RNF152, CELF4, NUP62, FER1L6, TEAD3,
FAM187B, ITGA11, SLC13A5, LRRN2, TMEM14A, BCKDHB, ZNF415, TNFRSF11A, XPO4, DGKI, MATN2, XRCC1, AMPD3, CPEB3, GAB1, DICER1-AS1, PROS1, UNC13C, EGFLAM, SOSTDC1, TUBGCP3, HS6ST3, TPTE2P6, UTP25, CACNA1I,
PNPT1, ADGRG5, KPNA5, ZNF676, VTI1A, CLDN16, ITPR2, THAP10, PIGN, NPR1, ATF5, MSH5, KCNMA1, NRXN2, TBXAS1, PLB1, PRICKLE2, FAM13A, ADAM12, TULP1, ABCC9, DSCAM, FOXP1, STAU2, SP140,
ITGB1, IL20RA, MAGI2, CNTN5, HPGDS, STAB2, DAPK1, COL5A3, ZNF217, CCT5, DGKH, RPH3A, USP6NL, LDAF1, MOXD1, CDKAL1, GPC6, MPRIP, KDSR, FLT1, GRAP2, CERS6, DDX55, NCK2, ERCC3,
SMARCAD1, TRPM1, TM4SF4, EPHX1, PKN2, SMARCA4, SLC16A10, PAK5, ALDH1B1, COL1A2, ST8SIA4, QRFPR, ABCA5, LOC729950, RBFOX2, KIAA0825, TAP1, ARHGAP10, PPARG, TMC1, GRIN2A, COL23A1, COG5, DIRC3, ADAMTSL1,
DCUN1D2, PTPRB, GBP2, DPYSL2, GADL1, PDZD2, DYNLT5, KLHDC7A, SLC22A23, KCNG3, KCNH8, LRP1B, AFAP1L1, LARP6, PCSK5, KLK11, GFRA2, USH2A, CARM1, DOCK1, ALK, GLT1D1, KCNJ11, SGCD, KDM1B,
MTHFS, SMYD3, MIOS, SPTBN1, MAST2, ABTB2, PTPN9, NPY, CAVIN3, BBC3, P3H2, ARHGEF3, BMPR2, STK32B, ALDH9A1, ENG, BCAP29, FGFR2, PPARGC1A, SBF2, CSMD3, TBX5, CAMK1D
